GO term: AMP deaminase activity
Species: Schizosaccharomyces pombe
Database: Gene Ontology annotations
Description: Catalysis of the reaction: AMP + H2O = IMP + NH4+.
Identifier: GO:0003876
Synonyms: adenylate deaminase reaction
Parent terms: is a adenosine-phosphate deaminase activity
Aspect: molecular function
Evidence codes: IBA biological aspect of ancestor; IDA direct assay; IEA electronic annotation

Genes annotated directly (1):
- ada1 (adenosine deaminase Ada1): enables, IDA PMID:8440738; IEA; IBA
